GO term: regulation of bone resorption
Species: Rattus norvegicus
Database: Gene Ontology annotations
Description: Any process that modulates the frequency, rate or extent of bone tissue loss (resorption).
Identifier: GO:0045124
Parent terms: is a regulation of bone remodeling
Regulates: regulates bone resorption
Child terms with annotated genes: negative regulation of bone resorption (21); positive regulation of bone resorption (27)
Aspect: biological process
Evidence codes: IBA biological aspect of ancestor; IEA electronic annotation; IMP mutant phenotype; ISO sequence orthology; ISS sequence or structural similarity

Genes annotated directly (8):
- Arap1 (ArfGAP with RhoGAP domain, ankyrin repeat and PH domain 1): involved in, ISO
- Csf1r (colony stimulating factor 1 receptor): involved in, IMP PMID:17121910
- Il20ra (interleukin 20 receptor subunit alpha): acts upstream of or within, ISO
- Nf1 (neurofibromin 1): acts upstream of or within, ISO | involved in, ISS
- Pdk4 (pyruvate dehydrogenase kinase 4): involved in, ISO
- S1pr1 (sphingosine-1-phosphate receptor 1): involved in, ISS; IEA; ISO
- Siglec15 (sialic acid binding Ig-like lectin 15): involved in, IBA
- Slc4a2 (solute carrier family 4 member 2): involved in, ISS; ISO

Shown not to apply (1):
- Calcr (calcitonin receptor): acts upstream of or within, ISO

Further genes annotated to more specific terms (48):
Adam8, Ahsg, Ca2, Calca, Cartpt, Cd38, Ceacam1, Cldn18, Csk, Cyp19a1, Dcstamp, Def8, Dlk1, Dusp18, Egfr, Fcgr3a, Fshb, Fshr, Gpr137b, Hamp, Iapp, Idua, Il6, Inpp5d, Itgb1,
Itgb3, Kiss1, Kiss1r, LOC120098270, Lrp6, Ltbp3, Mc4r, Oscar, P2rx7, Plekhm1, Prkca, Ptger4, Rufy4, Spp1, Src, Syk, Tmem119, Tmem64, Tnfrsf11a, Tnfrsf11b, Tnfsf11, Ubash3b, Vegfa
